Compound: ATRACURIUM
Species: Homo sapiens
Database: DGIdb

Targets (5):
- CHRNA1 (cholinergic receptor nicotinic alpha 1 subunit): inhibitor; GuideToPharmacology
- CHRNA2 (cholinergic receptor nicotinic alpha 2 subunit): TEND, TdgClinicalTrial
- CHRNA3 (cholinergic receptor nicotinic alpha 3 subunit): inhibitor; GuideToPharmacology
- CHRNA4 (cholinergic receptor nicotinic alpha 4 subunit): inhibitor; GuideToPharmacology, TTD
- CHRNA7 (cholinergic receptor nicotinic alpha 7 subunit): inhibitor; GuideToPharmacology
